# Recurrent Rectal Cancer

Organism: Homo sapiens
Source: DisGeNET, all sources
Class: Neoplastic Process

Score below 0.1, mostly text-mined (6):
CEACAM5, CEACAM3, CEACAM7, PSG2, TP53, SMUG1

UMLS: C0278554
